Organism: Mus musculus
Source: miEAA, miRWalk GO mature

microRNAs (7):
mmu-let-7b-5p, mmu-miR-15a-5p, mmu-miR-181a-5p, mmu-miR-190a-5p, mmu-miR-19b-3p, mmu-miR-301b-3p, mmu-miR-7b-5p

microRNA set: GO0006996 organelle organization
